GO term: myelination
Species: Xenopus laevis
Database: Gene Ontology annotations
Description: The process in which myelin sheaths are formed and maintained around neurons. Oligodendrocytes in the brain and spinal cord and Schwann cells in the peripheral nervous system wrap axons with compact layers of their plasma membrane. Adjacent myelin segments are separated by a non-myelinated stretch of axon called a node of Ranvier.
Identifier: GO:0042552
Parent terms: is a axon ensheathment
Child terms with annotated genes: central nervous system myelination (1)
Aspect: biological process
Evidence codes: IEA electronic annotation

Genes annotated directly (1):
- olig2.L (oligodendrocyte lineage transcription factor 2 L homeolog): acts upstream of or within, IEA

Further genes annotated to more specific terms (1):
sox10.L
